Organism: Bos taurus
Source: Gene Ontology annotations
Aspect: molecular function
Evidence codes: IBA biological aspect of ancestor; IEA electronic annotation; ISS sequence or structural similarity

Genes annotated directly (6):
- GBA3 (glucosylceramidase beta 3): enables, IBA
- GLB1 (galactosidase beta 1): enables, IEA; IBA; ISS
- GLB1L (galactosidase beta 1 like): enables, IEA; IBA
- GLB1L2 (galactosidase beta 1 like 2): enables, IEA
- GLB1L3 (galactosidase beta 1 like 3): enables, IEA; IBA
- LOC613282 (beta-galactosidase-1-like protein 2): enables, IEA; IBA

GO term: beta-galactosidase activity
Catalysis of the hydrolysis of terminal, non-reducing beta-D-galactose residues in beta-D-galactosides.
Identifier: GO:0004565
Parent terms: is a galactosidase activity
